# Myopathy, Epilepsy, and Progressive Cerebral Atrophy

Organism: Homo sapiens
Source: Rat Genome Database disease ontology annotations
Evidence codes: IAGP association of genotype and phenotype

Genes annotated directly (1):
- ALG14 (ALG14 UDP-N-acetylglucosaminyltransferase subunit): IAGP from OMIM; IAGP from ClinVar PMID:23404334; IAGP from ClinVar PMID:25741868

Identifier: DOID:9003980
Synonyms: MEPCA
Parent terms: is a epilepsy; is a myopathy; is a brain disease
